# Membranoproliferative glomerulonephritis type 2

Organism: Homo sapiens
Source: Enrichr library Rare Diseases GeneRIF Gene Lists
Set type: genes associated with a disease
Resource: https://www.ncbi.nlm.nih.gov/gene/about-generif

Genes (51):
- AKR1B1 (aldo-keto reductase family 1 member B)
- BCL2 (BCL2 apoptosis regulator)
- C3 (complement C3)
- C4B (complement C4B (Chido/Rodgers blood group))
- C9 (complement C9)
- CD59 (CD59 molecule (CD59 blood group))
- CD80 (CD80 molecule)
- CFB (complement factor B)
- CFH (complement factor H)
- CFHR1 (complement factor H related 1)
- CFHR2 (complement factor H related 2)
- CFHR5 (complement factor H related 5)
- COL4A3 (collagen type IV alpha 3 chain)
- COL4A4 (collagen type IV alpha 4 chain)
- CR1 (complement C3b/C4b receptor 1 (Knops blood group))
- CX3CR1 (C-X3-C motif chemokine receptor 1)
- CXCL9 (C-X-C motif chemokine ligand 9)
- CXCR3 (C-X-C motif chemokine receptor 3)
- CYP11B2 (cytochrome P450 family 11 subfamily B member 2)
- DDIT3 (DNA damage inducible transcript 3)
- DGKE (diacylglycerol kinase epsilon)
- DNASE1 (deoxyribonuclease 1)
- DNASE2 (deoxyribonuclease 2, lysosomal)
- FCGR2A (Fc gamma receptor IIa)
- FN1 (fibronectin 1)
- GATA3 (GATA binding protein 3)
- GHRL (ghrelin and obestatin prepropeptide)
- HIF1AN (hypoxia inducible factor 1 subunit alpha inhibitor)
- HLA-DQB1 (major histocompatibility complex, class II, DQ beta 1)
- HLA-DRB1 (major histocompatibility complex, class II, DR beta 1)
- HPX (hemopexin)
- HSPA5 (heat shock protein family A (Hsp70) member 5)
- IAPP (islet amyloid polypeptide)
- IFNG (interferon gamma)
- IL10 (interleukin 10)
- LCN2 (lipocalin 2)
- NPHS2 (NPHS2 stomatin family member, podocin)
- NPNT (nephronectin)
- PDGFD (platelet derived growth factor D)
- PLA2R1 (phospholipase A2 receptor 1)
- PLVAP (plasmalemma vesicle associated protein)
- PON1 (paraoxonase 1)
- PTX3 (pentraxin 3)
- SAA1 (serum amyloid A1)
- SCARB2 (scavenger receptor class B member 2)
- SOD2 (superoxide dismutase 2)
- TBX21 (T-box transcription factor 21)
- TFRC (transferrin receptor)
- TGFB1I1 (transforming growth factor beta 1 induced transcript 1)
- TNFSF13 (TNF superfamily member 13)
- TNFSF13B (TNF superfamily member 13b)
